Organism: Homo sapiens
Source: ChEA3 tissue library, lymphatic
Content: genes co-expressed with the factor in samples of this tissue

Co-expressed genes (300):
CTD-3138B18.4, RPL7P49, ABHD13, TES, TMEM229B, TBC1D31, UEVLD, CMTM6, RP3-497J21.1, EXOC8, CTD-3214H19.4, FAM120B, SLA, PTGDR, ESYT1, ERAP1, STN1, FARS2, GIMAP6, SCYL3, TRGC1, SF3A3P2, NEK1, TXK, GPR68,
EMBP1, RAPGEF6, EXOC2, KBTBD2, SH2D1B, ASTE1, PRH1, TRDC, RP11-217O12.1, ZKSCAN8, KIT, TEX30, DCUN1D1, ZNF625-ZNF20, SPDYE21, IL17RE, KRT18P31, GIT2, RORC, GOT2P3, PIGV, ATPSCKMT, EXOSC3P1, HSPE1-MOB4, ZBTB16,
ZNF597, PRAM1, AQR, AC013264.1, CALHM2, TRGV7, LTA4H, KLHL28, IL4I1, ZC3H11B, ZFP36L1, SPN, FAM169A, ARL14EP, POGLUT2, CDC42, TMEM167A, KIFAP3, ARHGEF6, MTCYBP3, GALC, SLC4A10, FYTTD1, COMMD3-BMI1, TAPBP,
RBPJ, TNFSF11, POLH, ENTPD1, BNIP2, CRACR2A, ATP5F1EP2, IL2RG, RUNX2, IST1, MTMR8, GPR174, ZNF573, TRGV9, IFITM1, AK3P5, STK26, PIGM, CD96, SELPLG, EXOSC10, RP11-295B17.6, DCAF11, BCAS1, TRIM21,
HELZ, DHX35, CD47, FYCO1, TINF2, ZNF81, AC096949.1, PSME2P2, ZNF776, CD164, MTND5P2, RGS9, CKLF-CMTM1, RP5-1009N12.1, B3GALT5, LIF, TMIGD2, RAB8B, AP000350.10, C1GALT1, DDX60, SACM1L, TADA1, MRPS36P1, TIAM1,
RP11-204C16.4, MPZL3, TSPYL4, SIGLEC7, SPTY2D1, STK24P1, TMEM216, RPA4, RCBTB2, LDAH, KRT86, IL23R, RP11-705C15.2, BORCS7-ASMT, CCND2, KRT83, PMS2P5, AC010970.2, ERCC8, TEC, SNRPEP2, BIN2, RIMOC1, INPP5B, PDE6G,
ARL6IP5, IFNL1, ZNF287, ZNF808, NEK10, UBE3B, USP38, NOTCH2NLA, KLRF2, CD58, RP11-599B13.6, AHI1, KCTD7, ACTG1P14, TTC31, ATP8B4, KB-1396H2.2, IPCEF1, ZNF671, EEF1A1P3, PAK2, TMEM9B, PNP, EFCAB8, PIK3CD,
LEKR1, RP11-1094M14.7, ATAD1, ARHGAP15, MAML1, SNRK, B3GNT7, SLC25A40, EEF1A1P14, PPP1R9A, POM121L14P, SMARCAL1, CALM1, AC107982.4, HACD4, LPXN, YWHAEP7, TNFSF14, PLEKHN1, RARG, TNFSF10, NCR1, C5orf22, RBBP4P1, CWC22,
ACTG1P20, KLRB1, PTPN7, LST1, PPP2R5D, AL078584.1, LRATD2, EIF1AXP1, CLDND1, RP11-452D12.1, SLC35D1, CSF2, RTKN2, GOLGA8O, RAB11FIP1, PLCH1, MSANTD4, RPA1, SUMO1P3, TSNAX, NFXL1, BCAS2P2, GAB3, KRT8P33, ELOVL6,
BTBD9, GOLGA8K, COL4A4, ACTG1P10, RP3-354N19.3, SLC61A1, TTC5, XBP1P1, SUMO4, CBX3P5, ATAD2B, GLIPR2, TRAPPC11, PTPN22, KRT81, PREX1, CENPK, POU6F2, SLFN12L, SRP72P2, DAZAP2, CATSPER1, RP11-5N19.3, YWHAZ, RP3-355L5.3,
RP11-420H19.3, IFITM2, CTD-2583A14.9, LIN52, SLC25A5P1, ACTBP1, LINGO4, RP11-745O10.4, RNF4, RP11-556O9.4, AASDHPPT, SMIM12, GTF3C2, SNX19P2, RP11-526D8.11, CEP83, RIOX2, NCR2, YWHAZP6, MYD88, RNF34, BMAL1, LRRC37A16P, SLC35F6, CD40LG,
INPP4B, STAT1, ID2, RP11-504G3.4, CCR6, JAGN1, AP1G2, PCIF1, FBXO38, USP47, AC092881.1, DCAF1, PIM2, MYL12A, EPSTI1, KRT85, VTI1A, ZNF30, RIOK3, CTD-2290C23.1, ACTG1P1, ANXA7, TBK1, TOR1A, GREM1

Transcription factor: ZNF304 (zinc finger protein 304)
